# Endoderm cells, Dermal fibroblast

Organism: Homo sapiens
Source: singleCellBase
Tissue: Dermal fibroblast

Markers, PMID 30982595 (4):
- GATA4 (GATA binding protein 4)
- GATA6 (GATA binding protein 6)
- HNF1B (HNF1 homeobox B)
- SOX17 (SRY-box transcription factor 17)

Subtypes: Primitive endoderm cells
Papers: Human Pluripotency Is Initiated and Preserved by a Unique Subset of Founder Cells
